MP_ABNORMAL_ENDOCRINE_PANCREAS_MORPHOLOGY
Mus musculus, MSigDB 2026.2.Mm, Mammalian Phenotype Ontology

any structural anomaly of the smaller portion of the pancreas that secretes a number of hormones into the blood stream that are produced by the cells in the islets of Langerhans

Exact source: MP:0009165

Members (189):
Atxn2 Unc13a Ins1 Prlr Tlr3 Mpv17l Ripply3 Sox9 Csf2 Parg Wfs1 Hnf1b Mafa Mir184 Sytl4 Ptpn1 Cd38 Pitpna Prf1 Sgms1 Rims2 Thra Cys1 Tnk1 Slc8a1
Upk1a Pik3ca Mbd2 Pik3cb Gpr39 Scg5 Rbm4 Slc38a5 Gls2 E2f1 Osmr Dnajc3 Kmt2b Arx Irs2 Rps6kb1 Irs1 Atf4 Pcsk1 Vipr1 Spop Elovl6 Hipk3 Rbm4b Prss3b
Adipor2 Slc2a4 Insl5 Tlr2 B2m Ddit4l Ins2 Tsc22d3 Icos Dnajb9 Bid Tub Ehd4 Tle3 Paupar Nkx2-2 Ffar4 Vamp4 Fgf10 Oprm1 Anxa7 Manf Pbx1 Rpsa Hhip
Alx3 Kcnh6 Sidt2 Cyb5r4 Pik3r1 Ccdc80 Rps6 Sertad1 Col5a3 Alms1 Lep Pdpk1 Insr Nnat Cacna1d Slc2a2 Dhtkd1 Bmal1 Socs7 Tk1 Col1a1 Lztfl1 Sstr5 Pax4 Lepr
Hnf1a Akap5 Cadm1 Ildr2 Il3 Lipe Fah Ghr Nkx6-1 Pdx1 Gcg Atf3 Neurog3 Mmut Onecut1 Top3b Tgfbi Afmid Eif2ak3 Ces1d Agpat2 Gt(ROSA)26Sor Arfgef3 Pparg Pkd1
Men1 Cacna1e Abcc8 Sgpp2 Ptf1a Aldh1b1 Gcgr Hprt1 Pax6 Pttg1 Cacna1c Sec23b Ppp2r2a Prox1 Hmga1 Cpe Mgmt Sel1l Gm26330 Stat4 Pcsk2 Wdr13 Cdk4 Cckbr Bad
Uox Esr2 Ncoa5 Zfp800 Akt2 Isl1 Myd88 Insm1 Brd2 Egfr Ctf1 Thbs1 Sec61a1 Mir375 a Rapgef3 Crebbp Pax2 G6pc3 Prkcd Hadh Pgr Glis3 Aqp7 Mpg
Rasgrf1 Myrip Sh2b1 Ero1b Gdf11 Gck Kl Dach1 Invs Il6 Neurod1 Mnx1 Clock Fstl3
